GO term: sarcoplasmic reticulum
Species: Gallus gallus
Database: Gene Ontology annotations
Description: A fine reticular network of membrane-limited elements that pervades the sarcoplasm of a muscle cell; continuous over large portions of the cell and with the nuclear envelope; that part of the endoplasmic reticulum specialized for calcium release, uptake and storage.
Identifier: GO:0016529
Parent terms: is a endoplasmic reticulum; part of sarcoplasm
Child terms with annotated genes: terminal cisterna (1); sarcoplasmic reticulum membrane (20); sarcoplasmic reticulum lumen (7)
Aspect: cellular component
Evidence codes: IBA biological aspect of ancestor; IEA electronic annotation; ISS sequence or structural similarity

Genes annotated directly (5):
- ATP2A1 (ATPase, Ca++ transporting, cardiac muscle, fast twitch 1): located in, ISS
- COL6A1 (collagen type VI alpha 1 chain): is active in, IEA
- H6PD (hexose-6-phosphate dehydrogenase (glucose 1-dehydrogenase)): is active in, IEA
- P3H2 (prolyl 3-hydroxylase 2): located in, ISS; IEA
- SLC30A7 (solute carrier family 30 member 7): located in, ISS; IEA

Genes annotated directly: is active in, IBA | located in, IEA (6):
AKAP6, ITPR1, ITPR2, JPH1, PLN, S100A1

Genes annotated directly: located in, IEA (16):
SYNE2 ANK1 MTMR12 CASQ2 CACNA2D1 POMT1 TMEM38A TRDN LOC107050773 ATP2A2 RASD1 THBS1 NOS1 THBS4 RYR2 ATP2A3

Genes annotated directly: is active in, IBA (8):
A0A8V0WZF8, A0A8V0X287, A0A8V0X4H2, A0A8V0X7J4, HAX1, ITPR3, JPH2, LOC101748756

Further genes annotated to more specific terms (11):
- LOC107050717 (calumenin-like)
- CALR (calreticulin)
- FKBP1A (FK506 binding protein 1A)
- NOS1AP (nitric oxide synthase 1 adaptor protein)
- SRL (sarcalumenin)
- BBS5 (Bardet-Biedl syndrome 5)
- CALR3 (calreticulin 3)
- TMEM38B (transmembrane protein 38B)
- RYR3 (ryanodine receptor 3)
- REEP5 (receptor accessory protein 5)
- HSP90B1 (heat shock protein 90 beta family member 1)
